Gene list: ileocecum
Species: Homo sapiens
Database: Harmonizome dataset TISSUES Curated Tissue Protein Expression Evidence Scores
Description: The ileum and cecum considered as one organ. (BRENDA Tissue and Enzyme Source Ontology, BTO_0002273)
Set type: tissue
Association: protein-tissue associations by integrating evidence from manual literature curation
Measurement: association by literature curation

Genes (49):
B3GNT6 BANK1 C14orf119 CDC42EP4 CDHR3 CHN2 CIDEB COG4 CREB3L3 CTSC CTSZ DCAF10 DENND1C DHX35 FABP6 FAM111A FAM13A GUCA2A HCK HHLA2 HKDC1 MAGI3 MARCHF1 METTL25 MFN1
MLLT6 NAALADL1 NABP1 PAG1 PEX26 PID1 PLA2G2A POF1B PPP4R3A RNF20 SLC10A2 SLC13A1 SLITRK6 SP110 SUSD2 TERF2IP TM4SF20 TMEM260 TMIGD1 TTC38 VIRMA VPS35 VSIG10 YTHDF1
